Laticauda semifasciata: curated Gene Ontology annotations
Source: UniProt-GOA
Evidence codes: EXP inferred from experiment

extracellular region (cellular component, GO:0005576)
- P01379 (Alpha-elapitoxin-Ls2a): located in, EXP PMID:4616684
- P60775 (Erabutoxin a): located in, EXP PMID:4941832
- P0DUK6 (Phospholipase A2 inhibitor gamma subunit B): located in, EXP PMID:9990137
- P0DUK5 (Phospholipase A2 inhibitor gamma subunit A): located in, EXP PMID:9990137
- Q7T2I5 (Erabutoxin c): located in, EXP PMID:4664580
- Q90VW1 (Erabutoxin b): located in, EXP PMID:4941832
